Organism: Homo sapiens
Source: miEAA, GO Annotations indirect mature

microRNAs (189):
hsa-miR-10a-5p, hsa-miR-10b-3p, hsa-miR-10b-5p, hsa-miR-1185-5p, hsa-miR-1227-3p, hsa-miR-1273h-3p, hsa-miR-1276, hsa-miR-1285-3p, hsa-miR-1304-3p, hsa-miR-130b-5p, hsa-miR-1321, hsa-miR-148b-3p, hsa-miR-149-3p, hsa-miR-155-5p, hsa-miR-181a-5p, hsa-miR-181b-5p, hsa-miR-181c-5p, hsa-miR-181d-5p, hsa-miR-1825, hsa-miR-1915-5p, hsa-miR-192-3p, hsa-miR-196a-3p, hsa-miR-199a-5p, hsa-miR-199b-5p, hsa-miR-19a-5p,
hsa-miR-205-5p, hsa-miR-208a-5p, hsa-miR-208b-5p, hsa-miR-2114-3p, hsa-miR-2117, hsa-miR-296-3p, hsa-miR-3124-3p, hsa-miR-3125, hsa-miR-3140-3p, hsa-miR-3145-5p, hsa-miR-3148, hsa-miR-3150a-5p, hsa-miR-3150b-5p, hsa-miR-3163, hsa-miR-3166, hsa-miR-3183, hsa-miR-3187-5p, hsa-miR-3190-5p, hsa-miR-331-3p, hsa-miR-335-5p, hsa-miR-339-5p, hsa-miR-33a-3p, hsa-miR-3615, hsa-miR-3671, hsa-miR-3672,
hsa-miR-3675-3p, hsa-miR-3678-3p, hsa-miR-3679-5p, hsa-miR-371a-5p, hsa-miR-371b-3p, hsa-miR-371b-5p, hsa-miR-372-5p, hsa-miR-373-5p, hsa-miR-3916, hsa-miR-3925-3p, hsa-miR-3926, hsa-miR-3941, hsa-miR-409-3p, hsa-miR-4252, hsa-miR-4262, hsa-miR-4272, hsa-miR-4275, hsa-miR-4279, hsa-miR-4311, hsa-miR-433-3p, hsa-miR-4330, hsa-miR-4421, hsa-miR-4426, hsa-miR-4432, hsa-miR-4433a-3p,
hsa-miR-4433b-5p, hsa-miR-4469, hsa-miR-4480, hsa-miR-4496, hsa-miR-4639-3p, hsa-miR-4641, hsa-miR-4643, hsa-miR-4646-3p, hsa-miR-4647, hsa-miR-466, hsa-miR-4662a-5p, hsa-miR-4662b, hsa-miR-4668-5p, hsa-miR-4672, hsa-miR-4684-5p, hsa-miR-4690-3p, hsa-miR-4694-5p, hsa-miR-4698, hsa-miR-4723-3p, hsa-miR-4728-5p, hsa-miR-4739, hsa-miR-4753-3p, hsa-miR-4756-5p, hsa-miR-4767, hsa-miR-4768-5p,
hsa-miR-4771, hsa-miR-4789-3p, hsa-miR-4793-3p, hsa-miR-483-3p, hsa-miR-489-3p, hsa-miR-499a-5p, hsa-miR-502-5p, hsa-miR-508-5p, hsa-miR-5189-5p, hsa-miR-519d-5p, hsa-miR-548a-3p, hsa-miR-548ac, hsa-miR-548ar-3p, hsa-miR-548as-3p, hsa-miR-548az-3p, hsa-miR-548bb-3p, hsa-miR-548c-3p, hsa-miR-548d-3p, hsa-miR-548e-3p, hsa-miR-548e-5p, hsa-miR-548f-3p, hsa-miR-548h-3p, hsa-miR-548s, hsa-miR-548z, hsa-miR-5582-3p,
hsa-miR-5685, hsa-miR-5692a, hsa-miR-5699-3p, hsa-miR-570-3p, hsa-miR-583, hsa-miR-586, hsa-miR-593-3p, hsa-miR-605-5p, hsa-miR-607, hsa-miR-612, hsa-miR-6124, hsa-miR-616-5p, hsa-miR-627-5p, hsa-miR-6507-5p, hsa-miR-6508-5p, hsa-miR-651-3p, hsa-miR-6512-3p, hsa-miR-6516-5p, hsa-miR-661, hsa-miR-6720-5p, hsa-miR-6732-3p, hsa-miR-6767-3p, hsa-miR-6769b-3p, hsa-miR-6771-3p, hsa-miR-6785-5p,
hsa-miR-6787-3p, hsa-miR-6794-3p, hsa-miR-6809-3p, hsa-miR-6817-3p, hsa-miR-6818-3p, hsa-miR-6823-3p, hsa-miR-6833-3p, hsa-miR-6841-3p, hsa-miR-6845-3p, hsa-miR-6849-3p, hsa-miR-6859-5p, hsa-miR-6860, hsa-miR-6864-3p, hsa-miR-6873-3p, hsa-miR-6883-5p, hsa-miR-6895-3p, hsa-miR-6895-5p, hsa-miR-7-1-3p, hsa-miR-7-2-3p, hsa-miR-7110-3p, hsa-miR-7111-3p, hsa-miR-7154-5p, hsa-miR-7158-5p, hsa-miR-766-3p, hsa-miR-767-3p,
hsa-miR-7702, hsa-miR-7703, hsa-miR-7977, hsa-miR-8060, hsa-miR-8063, hsa-miR-8067, hsa-miR-8070, hsa-miR-8081, hsa-miR-8087, hsa-miR-873-3p, hsa-miR-873-5p, hsa-miR-924, hsa-miR-937-5p, hsa-miR-939-3p

microRNA set: sperm axoneme assembly (GO:0007288)
